Organism: Macaca mulatta
Source: Gene Ontology annotations
Aspect: biological process
Evidence codes: IBA biological aspect of ancestor

Genes annotated directly (2):
- CYP4A45 (cytochrome P450 family 4 subfamily A member 45): involved in, IBA
- CYP4A11 (cytochrome P450 family 4 subfamily A member 11): involved in, IBA

GO term: lauric acid metabolic process
The chemical reactions and pathways involving lauric acid, a fatty acid with the formula CH3(CH2)10COOH. Derived from vegetable sources.
Identifier: GO:0048252
Synonyms: lauric acid metabolism; n-dodecanoic acid metabolic process; n-dodecanoic acid metabolism
Parent terms: is a medium-chain fatty acid metabolic process
